Transcription factor: PRDM14 (PR/SET domain 14)
Species: Homo sapiens
Database: ChEA3 tissue library, retina
Content: genes co-expressed with the factor in samples of this tissue

Co-expressed genes (300):
ENPP7P8, LCN15, TMPRSS12, HTR3B, IZUMO1, FER1L5, CASP16P, TMEM213, KLRG1, CCDC38, TMEM236, F2RL3, SUCLG2P4, DELEC1, CATSPERB, PCDHB1, LIN28A, RP11-15G8.1, ANKUB1, IGFL2, RP11-551L14.4, RP11-229P13.2, CTD-2206N4.4, LHFPL5, AC007040.11,
ACSBG1, ZC3H12D, CLLU1, AMD1P4, AL365202.1, TECRL, RP11-15J10.8, C2orf81, METTL8, MOGAT3, CYP1A2, FAM153CP, ARHGEF38, AC010980.2, TEX35, IL12RB1, C2orf92, LRRC74B, CATIP, VWA5B1, METTL21EP, FFAR2, SIGLEC8, NOTO, GTSF1,
TMPRSS11B, SPP2, TMEM78, MARVELD3, CFAP74, RP5-1198O20.5, SLC22A25, LILRA2, AC156455.2, MTCYBP14, C5AR2, ASB4, IDO2, NXNL2, SPINK9, EFCAB3, USHBP1, RHD, XRCC2, RP11-9J18.1, LAX1, PRAM1, APELA, KIAA2012, CDKL1,
IKZF3, SHISAL2A, AP002962.1, MCM9, ACBD7, FBXO24, POU5F2, CD6, GBP5, PABPC1P11, RP11-820K3.3, EFCAB5, SFXN2, GOLGA2P11, NANOG, PPP5D1P, RP11-402K9.1, MYCBPAP, AC138517.6, CPN2, TMC2, PTPRVP, PLG, PGBD2, DUSP19,
RP11-286N22.8, ZBP1, TRIM73, OR7A5, PLA2G4D, B4GALNT2, DLEU1, LDHAL6CP, KLK2, ZNF556, RP11-58E21.1, DHRS2, BCL2L14, MARCKSL1P2, UGT2A1, SCML4, SMIM31, TTC34, RP11-386I23.1, INSL6, OTOA, CYP4F3, SYCP1, DNAH12, ARL11,
ZBTB8B, CFAP251, RP11-307A17.2, RP5-1000K24.2, LRRD1, NOS1, A1BG, RP11-484L7.2, CARINH, TPH2, RP11-157L3.11, CTD-2521M24.4, CHP2, FLJ42102, BIN2P1, SERPINA10, AKR7L, MS4A2, GK5, CAPS, HMGN1P10, IQANK1, ABO, CHST6, ELAPOR1,
RP11-646I6.3, FFAR4, FABP2, AC004980.9, KCTD19, CLEC3A, REDIC1, RP11-346I3.2, UGT1A1, SLC5A9, CORIN, ALG14, TCEANC2, ADAT2, SULT1C5P, HYKK, ESYT3, RGS13, SLC14A2, IQCF3, SLC35E3, SCRG1, SPN, OAZ3, VENTX,
SLC22A11, MORN3, GPR141, FCRL3, ASPA, FBXW12, RP11-64D22.1, DNASE1L3, SH2D3A, LCLAT1, SPATA6L, CHST12, RP11-10O17.1, PTGIR, FOXL2NB, AC073065.3, ALG11, TAMM41, OPRM1, HACD4, LST1, ERVW-1, MIA2, DIPK2B, TAC4,
ASB18, AC008132.13, CFAP299, TSEN2, PLA2G4F, CA5A, AC004076.7, AC136289.1, FAM180B, RP11-484L7.1, STMND1, SCIMP, BNIP3P28, ITK, SH2D6, RASEF, NOX5, LINC02898, SLC11A1, LILRB4, IGSF6, RP11-2I17.1, ANKS4B, SLC25A45, EPPIN,
TLR10, GSTT4, PCDHA4, LINC00680, CYB5R4, POTEC, MS4A10, MGAT4EP, SRD5A1, KCNMB1, TCAF2, ANKLE1, GDPGP1, PGM5P2, HNRNPA1P54, MTO1, AICDA, STK31, P2RX7, FAM221A, RP11-849H4.2, ANXA13, KCNV1, ZG16, RDH16,
TPTE2P2, AL596220.1, RP11-44D5.1, KRT26, ACSM2B, SLC19A3, EFCAB11, AC008072.1, CTB-159G17.3, KIR3DX1, IL21R, CFAP69, CTCFL, AFG1L, SPRYD4, HELB, KLRK1, CYP4A11, SLC30A3, ZFP42, LMNTD1, RHOH, GLB1L3, SAMD3, CEACAM22P,
ASB3, FAM228B, PLA2G7, OR7E94P, FIRRM, KCNA7, TAF8, CCDC30, SFT2D2, CLEC1A, HOXB13, GAPT, AC010287.1, RP11-536C10.3, KLF8, CYP4F8, CMSS1, GBP6, NBPF9, KLHL6, ANKRD20A19P, MX2, PRDM7, SLC2A5, NME7
